GO term: positive regulation of epithelial cell migration
Species: Mus musculus
Database: Gene Ontology annotations
Description: Any process that activates or increases the frequency, rate or extent of epithelial cell migration.
Identifier: GO:0010634
Parent terms: is a regulation of epithelial cell migration; is a positive regulation of cell migration
Regulates: positively regulates epithelial cell migration
Child terms with annotated genes: positive regulation of keratinocyte migration (13)
Aspect: biological process
Evidence codes: IBA biological aspect of ancestor; IDA direct assay; IEA electronic annotation; IMP mutant phenotype; ISO sequence orthology; ISS sequence or structural similarity

Genes annotated directly (13):
- Ctsh (cathepsin H): involved in, IMP PMID:17500053
- Hif1a (hypoxia inducible factor 1, alpha subunit): involved in, IMP PMID:18037992
- Fgf10 (fibroblast growth factor 10): acts upstream of or within, IDA PMID:15531758; IMP PMID:15958512 | involved in, IEA; ISO
- Dock1 (dedicator of cytokinesis 1): involved in, ISS; ISO
- Sox9 (SRY (sex determining region Y)-box 9): acts upstream of or within, IMP PMID:24191021 | involved in, IEA; ISO; ISS PMID:21512138
- Scrib (scribbled planar cell polarity): involved in, ISS
- Plcg1 (phospholipase C, gamma 1): involved in, ISS; IBA; ISO
- Epb41l5 (erythrocyte membrane protein band 4.1 like 5): acts upstream of or within, IMP PMID:18794329
- Plcg2 (phospholipase C, gamma 2): involved in, IBA
- Jun (Jun proto-oncogene, AP-1 transcription factor subunit): acts upstream of or within, IMP PMID:25224220
- Gab2 (growth factor receptor bound protein 2-associated protein 2): involved in, IMP PMID:23401857
- Vim (vimentin): involved in, ISS
- Tgfbr2 (transforming growth factor, beta receptor II): acts upstream of or within, IMP PMID:11641223

Genes annotated directly: involved in, ISO; IEA (4):
- Tacr1 (tachykinin receptor 1)
- Aqp1 (aquaporin 1)
- Itga2 (integrin alpha 2)
- Ccr6 (C-C motif chemokine receptor 6)

Genes annotated directly: involved in, ISO (8):
Clasp1 Clasp2 Ifng Insl3 Itga3 Ptk2 Sdc2 Tac1

Genes annotated directly: involved in, IEA; ISO (11):
Capn7, Hdac6, Rab11a, Src, Rreb1, Glipr2, Enpp2, Pfn1, Rab25, Bmpr2, Rtn4

Genes annotated directly: involved in, ISS; IEA; ISO (5):
- Dock5 (dedicator of cytokinesis 5)
- Prkce (protein kinase C, epsilon)
- Vil1 (villin 1)
- Ppm1f (protein phosphatase 1F (PP2C domain containing))
- Tgfb2 (transforming growth factor, beta 2)

Further genes annotated to more specific terms (12):
Adam9, Arf6, Epb41l4b, Fgf7, Has2, Hbegf, Iqsec1, Map4k4, Mapre2, Mmp9, Mtor, Serpine1
